Organism: Mus musculus
Source: Gene Ontology annotations
Aspect: molecular function
Evidence codes: IBA biological aspect of ancestor; IDA direct assay; IEA electronic annotation; IPI physical interaction; ISO sequence orthology; TAS traceable author statement

Genes annotated directly (11):
- Siva1 (SIVA1, apoptosis-inducing factor): enables, IPI with Tnfrsf18 PMID:12478477; IPI with Tnfrsf4 PMID:12478477
- Traf2 (TNF receptor-associated factor 2): enables, IEA; IBA; ISO
- Trim37 (tripartite motif-containing 37): enables, IBA; IEA; ISO
- Babam2 (BRISC and BRCA1 A complex member 2): enables, IDA PMID:9737713; IEA; ISO
- Traf3 (TNF receptor-associated factor 3): enables, IEA; ISO
- Traf1 (TNF receptor-associated factor 1): enables, IEA; IBA; ISO
- Lta (lymphotoxin A): enables, TAS PMID:10415063; TAS PMID:8171322; TAS PMID:8387893; TAS PMID:9133428; 4 more
- Tnf: enables, IDA (occurs in hematopoietic stem cell) PMID:11588035; IPI with Tnfrsf1a (has input Tnfrsf1a) PMID:1645445; IPI with Tnfrsf1b (has input Tnfrsf1b) PMID:1645445; TAS PMID:8171322; 8 more
- Fasl (Fas ligand): enables, IEA; ISO
- Tnfsf4: enables, IPI with Tnfrsf4 (has input Tnfrsf4) PMID:14635034; IEA
- Traf4: enables, IEA; ISO

Genes annotated directly: enables, ISO (6):
- Nucb2 (nucleobindin 2)
- Casp8 (caspase 8)
- Stat1 (signal transducer and activator of transcription 1)
- Tradd (TNFRSF1A-associated via death domain)
- Fadd (Fas associated via death domain)
- Erap1 (endoplasmic reticulum aminopeptidase 1)

Genes annotated directly: enables, IEA (16):
Cd40lg, Cd70, Eda, Ltb, Tnfsf10, Tnfsf11, Tnfsf12, Tnfsf13, Tnfsf13b, Tnfsf14, Tnfsf15, Tnfsf18, Tnfsf8, Tnfsf9, Traf5, Traf6

GO term: tumor necrosis factor receptor binding
Binding to a tumor necrosis factor receptor.
Identifier: GO:0005164
Synonyms: TNF receptor binding
Parent terms: is a tumor necrosis factor receptor superfamily binding
